Gene set: ZC3H11A_ENCODE
Species: Homo sapiens
Database: Enrichr library ENCODE and ChEA Consensus TFs from ChIP-X
Set type: target genes near binding peaks of a transcription factor in ChIP experiments

Genes (129):
ZNF639, RNF166, UPK2, CHTOP, MST1R, ZFAT, PTK2B, GNPDA1, NSFL1C, SOCS2, ZNF251, DUSP23, ATG13, ATL1, CHD9, HARBI1, TRAF5, POU2F2, FBXO8, SMARCE1, IGFBP4, FAM220A, AIPL1, ASGR1, FXYD3,
CDC42BPG, NFKBIL1, ARID3A, SLX9, WNT7B, DNMT3B, STAT6, WDR18, GGNBP2, CEP44, PIGV, ARRDC3, PDZD9, ALS2, ANKRD39, PTGER3, SNRNP35, AGO2, GARS1, ATP6V1G2, PDE12, BCL2L1, SOCS1, COMMD7, NFIL3,
KIAA0586, GADD45B, BEST1, TEKT4, MIR449C, TSHR, PTPRF, COMTD1, SPATA20, RBM28, CLU, TRA2B, ACSS2, GGT7, MAP4K5, TIMM9, PPDPF, ACHE, CTU2, TELO2, ISCU, PLBD2, RAB27A, SETD1A, ACBD4,
LGR6, SFSWAP, RAD51D, NUCKS1, ABLIM3, TANGO2, CEP70, DIP2B, PLCD3, PSMC3, MAPKAPK3, B4GALT7, DLX2, MTTP, RAD51AP1, SCGB1C1, CCDC83, TRMT10A, MYC, PEX10, ERAP1, FES, POLA2, COX17, MYO7A,
DUSP3, KCNH1, VAV2, RGS9, RAMP1, APMAP, PPP1R37, TIMM22, ANKRD2, TGFB3, TRIM69, RNF43, CCDC88C, ARL1, ERCC1, GNAI3, CNNM2, CMSS1, TRAPPC3, PDXP, RBM4B, GPR107, MEAK7, TBC1D14, AHCYL1,
PEAR1, BRPF1, RHOF, ARMC8
